# Fat malabsorption

Organism: Homo sapiens
Source: Human Phenotype Ontology gene annotations

Abnormality of the absorption of fat from the gastrointestinal tract.

Genes with this phenotype in their diseases (18):
- HSD3B7 (hydroxy-delta-5-steroid dehydrogenase, 3 beta- and steroid delta-isomerase 7): congenital bile acid synthesis defect 1 (OMIM:607765)
- EFL1 (elongation factor like GTPase 1): Shwachman-Diamond syndrome (ORPHA:811, very frequent)
- SAR1B (secretion associated Ras related GTPase 1B): Chylomicron retention disease (ORPHA:71, very frequent)
- PKHD1 (PKHD1 ciliary IPT domain containing fibrocystin/polyductin): Autosomal recessive polycystic kidney disease (ORPHA:731, frequent)
- MTTP (microsomal triglyceride transfer protein): Abetalipoproteinemia (ORPHA:14, very frequent); abetalipoproteinemia (OMIM:200100)
- ATP8B1 (ATPase phospholipid transporting 8B1): progressive familial intrahepatic cholestasis type 1 (OMIM:211600)
- NEUROG3 (neurogenin 3): congenital malabsorptive diarrhea 4 (OMIM:610370, 1/1)
- TJP2 (tight junction protein 2): hypercholanemia, familial 1 (OMIM:607748)
- AKR1D1 (aldo-keto reductase family 1 member D1): Congenital bile acid synthesis defect type 2 (ORPHA:79303, frequent)
- CYP7B1 (cytochrome P450 family 7 subfamily B member 1): Congenital bile acid synthesis defect type 3 (ORPHA:79302, frequent)
- AMACR (alpha-methylacyl-CoA racemase): congenital bile acid synthesis defect 4 (OMIM:214950)
- PNLIP (pancreatic lipase): pancreatic triacylglycerol lipase deficiency (OMIM:614338, 2/2)
- PSKH1 (protein serine kinase H1): cholestasis, progressive familial intrahepatic, 13 (OMIM:620962, 1/1)
- SLC10A2 (solute carrier family 10 member 2): bile acid malabsorption, primary, 1 (OMIM:613291, 1/1)
- ABCB11 (ATP binding cassette subfamily B member 11): progressive familial intrahepatic cholestasis type 2 (OMIM:601847)
- DZIP1L (DAZ interacting zinc finger protein 1 like): Autosomal recessive polycystic kidney disease (ORPHA:731, frequent)
- SBDS (SBDS ribosome maturation factor): Shwachman-Diamond syndrome (ORPHA:811, very frequent)
- DNAJC21 (DnaJ heat shock protein family (Hsp40) member C21): Shwachman-Diamond syndrome (ORPHA:811, very frequent)

Further genes annotated to more specific terms (54):
- ANTXR2 (ANTXR cell adhesion molecule 2)
- APOB (apolipoprotein B)
- CCDC47 (coiled-coil domain containing 47)
- CEACAM3 (CEA cell adhesion molecule 3)
- CEACAM6 (CEA cell adhesion molecule 6)
- CFTR (CF transmembrane conductance regulator)
- CLCA4 (chloride channel accessory 4)
- CLMP (CXADR like cell adhesion molecule)
- COX4I2 (cytochrome c oxidase subunit 4I2)
- CTRC (chymotrypsin C)
- DCTN4 (dynactin subunit 4)
- EDNRA (endothelin receptor type A)
- EPCAM (epithelial cell adhesion molecule)
- FCGR2A (Fc gamma receptor IIa)
- GCLC (glutamate-cysteine ligase catalytic subunit)
- GSTM3 (glutathione S-transferase mu 3)
- HFE (homeostatic iron regulator)
- HLA-DQA1 (major histocompatibility complex, class II, DQ alpha 1)
- HLA-DQB1 (major histocompatibility complex, class II, DQ beta 1)
- HMGCS2 (3-hydroxy-3-methylglutaryl-CoA synthase 2)
- HMOX1 (heme oxygenase 1)
- IL12A (interleukin 12A)
- IL12RB1 (interleukin 12 receptor subunit beta 1)
- IRF5 (interferon regulatory factor 5)
- KCNN4 (potassium calcium-activated channel subfamily N member 4)
- LBR (lamin B receptor)
- LIPA (lipase A, lysosomal acid type)
- MIF (macrophage migration inhibitory factor)
- MMEL1 (membrane metalloendopeptidase like 1)
- MPI (mannose phosphate isomerase)
- PEX12 (peroxisomal biogenesis factor 12)
- PMM2 (phosphomannomutase 2)
- POU2AF1 (POU class 2 homeobox associating factor 1)
- PRSS1 (serine protease 1)
- PRSS2 (serine protease 2)
- PTF1A (pancreas associated transcription factor 1a)
- PTRH2 (peptidyl-tRNA hydrolase 2)
- RNU6ATAC (RNA, U6atac small nuclear)
- SERPINA1 (serpin family A member 1)
- SHPK (sedoheptulokinase)
- SLC11A1 (solute carrier family 11 member 1)
- SLC26A9 (solute carrier family 26 member 9)
- SLC51B (SLC51 subunit beta)
- SLC6A14 (solute carrier family 6 member 14)
- SLC7A7 (solute carrier family 7 member 7)
- SLC9A3 (solute carrier family 9 member A3)
- SPIB (Spi-B transcription factor)
- SPINK1 (serine peptidase inhibitor Kazal type 1)
- SRP54 (signal recognition particle 54)
- STX1A (syntaxin 1A)
- TGFB1 (transforming growth factor beta 1)
- TNFSF15 (TNF superfamily member 15)
- TNPO3 (transportin 3)
- WDR83OS (WD repeat domain 83 opposite strand)

Identifier: HP:0002630
Parent terms: is a Malabsorption
Child terms with annotated genes: Steatorrhea (65)
